Organism: Homo sapiens
Source: miEAA, GO Annotations indirect mature (part 2 of 2)

microRNAs, continued:
hsa-miR-4736, hsa-miR-4739, hsa-miR-4740-3p, hsa-miR-4740-5p, hsa-miR-4742-3p, hsa-miR-4742-5p, hsa-miR-4743-3p, hsa-miR-4743-5p, hsa-miR-4744, hsa-miR-4745-3p, hsa-miR-4745-5p, hsa-miR-4746-3p, hsa-miR-4746-5p, hsa-miR-4747-3p, hsa-miR-4747-5p, hsa-miR-4748, hsa-miR-4749-3p, hsa-miR-4749-5p, hsa-miR-4750-3p, hsa-miR-4753-3p, hsa-miR-4753-5p, hsa-miR-4754, hsa-miR-4755-3p, hsa-miR-4755-5p, hsa-miR-4756-3p,
hsa-miR-4756-5p, hsa-miR-4757-3p, hsa-miR-4757-5p, hsa-miR-4758-3p, hsa-miR-4758-5p, hsa-miR-4761-3p, hsa-miR-4761-5p, hsa-miR-4762-3p, hsa-miR-4762-5p, hsa-miR-4763-3p, hsa-miR-4763-5p, hsa-miR-4764-5p, hsa-miR-4766-5p, hsa-miR-4767, hsa-miR-4768-3p, hsa-miR-4768-5p, hsa-miR-4769-3p, hsa-miR-4769-5p, hsa-miR-4771, hsa-miR-4772-3p, hsa-miR-4773, hsa-miR-4774-3p, hsa-miR-4774-5p, hsa-miR-4775, hsa-miR-4777-5p,
hsa-miR-4778-5p, hsa-miR-4779, hsa-miR-4781-3p, hsa-miR-4781-5p, hsa-miR-4782-5p, hsa-miR-4786-3p, hsa-miR-4786-5p, hsa-miR-4788, hsa-miR-4789-3p, hsa-miR-4789-5p, hsa-miR-4790-3p, hsa-miR-4790-5p, hsa-miR-4793-3p, hsa-miR-4793-5p, hsa-miR-4794, hsa-miR-4795-3p, hsa-miR-4795-5p, hsa-miR-4796-3p, hsa-miR-4798-3p, hsa-miR-4799-3p, hsa-miR-4799-5p, hsa-miR-4800-5p, hsa-miR-4801, hsa-miR-4802-3p, hsa-miR-4802-5p,
hsa-miR-4803, hsa-miR-4804-3p, hsa-miR-483-3p, hsa-miR-483-5p, hsa-miR-484, hsa-miR-485-5p, hsa-miR-486-3p, hsa-miR-486-5p, hsa-miR-487a-5p, hsa-miR-487b-3p, hsa-miR-487b-5p, hsa-miR-488-3p, hsa-miR-488-5p, hsa-miR-490-3p, hsa-miR-490-5p, hsa-miR-491-5p, hsa-miR-492, hsa-miR-493-3p, hsa-miR-493-5p, hsa-miR-494-3p, hsa-miR-495-3p, hsa-miR-495-5p, hsa-miR-496, hsa-miR-497-3p, hsa-miR-497-5p,
hsa-miR-498-5p, hsa-miR-4999-3p, hsa-miR-4999-5p, hsa-miR-499a-5p, hsa-miR-499b-5p, hsa-miR-5000-5p, hsa-miR-5001-3p, hsa-miR-5001-5p, hsa-miR-5003-3p, hsa-miR-5003-5p, hsa-miR-5006-3p, hsa-miR-5007-3p, hsa-miR-5008-5p, hsa-miR-5009-3p, hsa-miR-500a-3p, hsa-miR-500a-5p, hsa-miR-500b-3p, hsa-miR-501-5p, hsa-miR-5010-3p, hsa-miR-5010-5p, hsa-miR-5011-3p, hsa-miR-5011-5p, hsa-miR-502-5p, hsa-miR-503-3p, hsa-miR-503-5p,
hsa-miR-504-3p, hsa-miR-505-3p, hsa-miR-505-5p, hsa-miR-506-3p, hsa-miR-506-5p, hsa-miR-507, hsa-miR-508-5p, hsa-miR-5088-5p, hsa-miR-5089-5p, hsa-miR-509-3-5p, hsa-miR-509-5p, hsa-miR-5090, hsa-miR-5094, hsa-miR-510-3p, hsa-miR-510-5p, hsa-miR-5100, hsa-miR-511-3p, hsa-miR-512-3p, hsa-miR-513a-3p, hsa-miR-513a-5p, hsa-miR-513b-5p, hsa-miR-513c-3p, hsa-miR-515-3p, hsa-miR-515-5p, hsa-miR-517-5p,
hsa-miR-517a-3p, hsa-miR-517c-3p, hsa-miR-5186, hsa-miR-5187-3p, hsa-miR-5189-3p, hsa-miR-5189-5p, hsa-miR-518a-3p, hsa-miR-518a-5p, hsa-miR-518b, hsa-miR-518c-3p, hsa-miR-518c-5p, hsa-miR-518d-3p, hsa-miR-518d-5p, hsa-miR-518e-3p, hsa-miR-518e-5p, hsa-miR-518f-3p, hsa-miR-518f-5p, hsa-miR-5190, hsa-miR-5192, hsa-miR-5193, hsa-miR-5194, hsa-miR-5196-3p, hsa-miR-5196-5p, hsa-miR-5197-3p, hsa-miR-519a-3p,
hsa-miR-519a-5p, hsa-miR-519b-3p, hsa-miR-519b-5p, hsa-miR-519c-3p, hsa-miR-519c-5p, hsa-miR-519d-3p, hsa-miR-519d-5p, hsa-miR-519e-3p, hsa-miR-519e-5p, hsa-miR-520a-3p, hsa-miR-520a-5p, hsa-miR-520b-3p, hsa-miR-520c-3p, hsa-miR-520c-5p, hsa-miR-520d-3p, hsa-miR-520d-5p, hsa-miR-520e-3p, hsa-miR-520f-3p, hsa-miR-520f-5p, hsa-miR-520g-3p, hsa-miR-520h, hsa-miR-522-3p, hsa-miR-522-5p, hsa-miR-523-5p, hsa-miR-524-5p,
hsa-miR-525-5p, hsa-miR-526a-5p, hsa-miR-526b-3p, hsa-miR-526b-5p, hsa-miR-527, hsa-miR-532-3p, hsa-miR-539-5p, hsa-miR-541-3p, hsa-miR-541-5p, hsa-miR-542-3p, hsa-miR-542-5p, hsa-miR-543, hsa-miR-544a, hsa-miR-544b, hsa-miR-545-3p, hsa-miR-545-5p, hsa-miR-548a-3p, hsa-miR-548a-5p, hsa-miR-548aa, hsa-miR-548ab, hsa-miR-548ac, hsa-miR-548ad-5p, hsa-miR-548ae-3p, hsa-miR-548ae-5p, hsa-miR-548ag,
hsa-miR-548ah-3p, hsa-miR-548ah-5p, hsa-miR-548ai, hsa-miR-548aj-3p, hsa-miR-548aj-5p, hsa-miR-548ak, hsa-miR-548am-3p, hsa-miR-548am-5p, hsa-miR-548an, hsa-miR-548ao-5p, hsa-miR-548ap-3p, hsa-miR-548ap-5p, hsa-miR-548aq-3p, hsa-miR-548aq-5p, hsa-miR-548ar-3p, hsa-miR-548ar-5p, hsa-miR-548as-3p, hsa-miR-548as-5p, hsa-miR-548at-3p, hsa-miR-548at-5p, hsa-miR-548au-5p, hsa-miR-548av-3p, hsa-miR-548av-5p, hsa-miR-548aw, hsa-miR-548ax,
hsa-miR-548ay-3p, hsa-miR-548ay-5p, hsa-miR-548az-3p, hsa-miR-548az-5p, hsa-miR-548b-3p, hsa-miR-548b-5p, hsa-miR-548ba, hsa-miR-548bb-3p, hsa-miR-548bb-5p, hsa-miR-548c-3p, hsa-miR-548c-5p, hsa-miR-548d-3p, hsa-miR-548d-5p, hsa-miR-548e-3p, hsa-miR-548e-5p, hsa-miR-548f-3p, hsa-miR-548f-5p, hsa-miR-548g-3p, hsa-miR-548g-5p, hsa-miR-548h-3p, hsa-miR-548h-5p, hsa-miR-548i, hsa-miR-548j-3p, hsa-miR-548j-5p, hsa-miR-548k,
hsa-miR-548l, hsa-miR-548m, hsa-miR-548n, hsa-miR-548o-5p, hsa-miR-548p, hsa-miR-548q, hsa-miR-548s, hsa-miR-548t-3p, hsa-miR-548t-5p, hsa-miR-548u, hsa-miR-548v, hsa-miR-548w, hsa-miR-548x-3p, hsa-miR-548x-5p, hsa-miR-548y, hsa-miR-548z, hsa-miR-549a-3p, hsa-miR-550a-3-5p, hsa-miR-550a-5p, hsa-miR-550b-2-5p, hsa-miR-551a, hsa-miR-551b-3p, hsa-miR-551b-5p, hsa-miR-552-3p, hsa-miR-557,
hsa-miR-5571-5p, hsa-miR-5572, hsa-miR-558, hsa-miR-5580-3p, hsa-miR-5580-5p, hsa-miR-5581-3p, hsa-miR-5582-3p, hsa-miR-5582-5p, hsa-miR-5583-3p, hsa-miR-5583-5p, hsa-miR-5584-3p, hsa-miR-5584-5p, hsa-miR-5585-3p, hsa-miR-5586-3p, hsa-miR-5586-5p, hsa-miR-5587-5p, hsa-miR-5588-5p, hsa-miR-5589-5p, hsa-miR-559, hsa-miR-5590-3p, hsa-miR-5591-5p, hsa-miR-561-3p, hsa-miR-561-5p, hsa-miR-564, hsa-miR-567,
hsa-miR-568, hsa-miR-5680, hsa-miR-5681a, hsa-miR-5683, hsa-miR-5684, hsa-miR-5685, hsa-miR-5687, hsa-miR-5688, hsa-miR-5689, hsa-miR-569, hsa-miR-5691, hsa-miR-5692a, hsa-miR-5692b, hsa-miR-5692c, hsa-miR-5693, hsa-miR-5694, hsa-miR-5695, hsa-miR-5696, hsa-miR-5697, hsa-miR-5698, hsa-miR-5699-3p, hsa-miR-5699-5p, hsa-miR-570-3p, hsa-miR-570-5p, hsa-miR-5700,
hsa-miR-5703, hsa-miR-5704, hsa-miR-5706, hsa-miR-572, hsa-miR-573, hsa-miR-574-3p, hsa-miR-574-5p, hsa-miR-575, hsa-miR-576-5p, hsa-miR-577, hsa-miR-578, hsa-miR-5787, hsa-miR-579-3p, hsa-miR-580-3p, hsa-miR-580-5p, hsa-miR-581, hsa-miR-582-3p, hsa-miR-582-5p, hsa-miR-583, hsa-miR-584-3p, hsa-miR-586, hsa-miR-587, hsa-miR-588, hsa-miR-589-3p, hsa-miR-590-3p,
hsa-miR-592, hsa-miR-593-3p, hsa-miR-593-5p, hsa-miR-595, hsa-miR-597-5p, hsa-miR-602, hsa-miR-603, hsa-miR-604, hsa-miR-605-5p, hsa-miR-606, hsa-miR-6071, hsa-miR-6072, hsa-miR-6074, hsa-miR-6076, hsa-miR-6077, hsa-miR-608, hsa-miR-6081, hsa-miR-6083, hsa-miR-6084, hsa-miR-6085, hsa-miR-6086, hsa-miR-6089, hsa-miR-6090, hsa-miR-612, hsa-miR-6124,
hsa-miR-6127, hsa-miR-6128, hsa-miR-6129, hsa-miR-6130, hsa-miR-6131, hsa-miR-6132, hsa-miR-6133, hsa-miR-6134, hsa-miR-615-3p, hsa-miR-615-5p, hsa-miR-616-3p, hsa-miR-616-5p, hsa-miR-6165, hsa-miR-618, hsa-miR-619-5p, hsa-miR-620, hsa-miR-622, hsa-miR-623, hsa-miR-624-3p, hsa-miR-625-3p, hsa-miR-625-5p, hsa-miR-627-3p, hsa-miR-628-5p, hsa-miR-629-3p, hsa-miR-629-5p,
hsa-miR-630, hsa-miR-632, hsa-miR-633, hsa-miR-634, hsa-miR-635, hsa-miR-636, hsa-miR-637, hsa-miR-638, hsa-miR-639, hsa-miR-640, hsa-miR-641, hsa-miR-642a-5p, hsa-miR-644a, hsa-miR-645, hsa-miR-646, hsa-miR-647, hsa-miR-648, hsa-miR-649, hsa-miR-6499-3p, hsa-miR-650, hsa-miR-6500-3p, hsa-miR-6501-3p, hsa-miR-6501-5p, hsa-miR-6502-3p, hsa-miR-6502-5p,
hsa-miR-6503-3p, hsa-miR-6503-5p, hsa-miR-6504-3p, hsa-miR-6505-5p, hsa-miR-6506-5p, hsa-miR-6507-5p, hsa-miR-6508-3p, hsa-miR-6508-5p, hsa-miR-6509-3p, hsa-miR-651-3p, hsa-miR-651-5p, hsa-miR-6510-5p, hsa-miR-6511a-5p, hsa-miR-6511b-5p, hsa-miR-6512-3p, hsa-miR-6512-5p, hsa-miR-6513-3p, hsa-miR-6513-5p, hsa-miR-6514-3p, hsa-miR-6515-3p, hsa-miR-6515-5p, hsa-miR-6516-5p, hsa-miR-652-3p, hsa-miR-652-5p, hsa-miR-653-3p,
hsa-miR-653-5p, hsa-miR-654-3p, hsa-miR-654-5p, hsa-miR-655-3p, hsa-miR-656-3p, hsa-miR-656-5p, hsa-miR-658, hsa-miR-659-5p, hsa-miR-660-3p, hsa-miR-660-5p, hsa-miR-661, hsa-miR-663a, hsa-miR-664a-5p, hsa-miR-664b-3p, hsa-miR-665, hsa-miR-668-3p, hsa-miR-670-3p, hsa-miR-670-5p, hsa-miR-671-5p, hsa-miR-6716-5p, hsa-miR-6720-5p, hsa-miR-6721-5p, hsa-miR-6722-3p, hsa-miR-6722-5p, hsa-miR-6726-3p,
hsa-miR-6726-5p, hsa-miR-6727-3p, hsa-miR-6727-5p, hsa-miR-6728-3p, hsa-miR-6728-5p, hsa-miR-6730-3p, hsa-miR-6730-5p, hsa-miR-6731-3p, hsa-miR-6731-5p, hsa-miR-6732-3p, hsa-miR-6732-5p, hsa-miR-6733-3p, hsa-miR-6733-5p, hsa-miR-6734-3p, hsa-miR-6734-5p, hsa-miR-6735-5p, hsa-miR-6736-3p, hsa-miR-6736-5p, hsa-miR-6738-3p, hsa-miR-6738-5p, hsa-miR-6739-3p, hsa-miR-6739-5p, hsa-miR-6740-3p, hsa-miR-6740-5p, hsa-miR-6741-3p,
hsa-miR-6741-5p, hsa-miR-6742-3p, hsa-miR-6742-5p, hsa-miR-6743-5p, hsa-miR-6744-3p, hsa-miR-6744-5p, hsa-miR-6745, hsa-miR-6746-5p, hsa-miR-6747-3p, hsa-miR-6748-3p, hsa-miR-6749-3p, hsa-miR-675-3p, hsa-miR-675-5p, hsa-miR-6750-5p, hsa-miR-6751-5p, hsa-miR-6752-3p, hsa-miR-6753-3p, hsa-miR-6753-5p, hsa-miR-6754-3p, hsa-miR-6754-5p, hsa-miR-6756-3p, hsa-miR-6756-5p, hsa-miR-6757-3p, hsa-miR-6758-3p, hsa-miR-6758-5p,
hsa-miR-6759-3p, hsa-miR-676-5p, hsa-miR-6760-3p, hsa-miR-6760-5p, hsa-miR-6761-5p, hsa-miR-6762-3p, hsa-miR-6763-5p, hsa-miR-6764-3p, hsa-miR-6764-5p, hsa-miR-6765-3p, hsa-miR-6765-5p, hsa-miR-6766-5p, hsa-miR-6767-3p, hsa-miR-6768-3p, hsa-miR-6768-5p, hsa-miR-6769a-5p, hsa-miR-6769b-3p, hsa-miR-6769b-5p, hsa-miR-6770-5p, hsa-miR-6771-3p, hsa-miR-6771-5p, hsa-miR-6773-3p, hsa-miR-6774-5p, hsa-miR-6775-3p, hsa-miR-6775-5p,
hsa-miR-6776-3p, hsa-miR-6776-5p, hsa-miR-6777-5p, hsa-miR-6778-3p, hsa-miR-6778-5p, hsa-miR-6779-3p, hsa-miR-6779-5p, hsa-miR-6780a-3p, hsa-miR-6780a-5p, hsa-miR-6780b-5p, hsa-miR-6781-3p, hsa-miR-6782-5p, hsa-miR-6783-5p, hsa-miR-6785-5p, hsa-miR-6787-3p, hsa-miR-6787-5p, hsa-miR-6788-5p, hsa-miR-6789-3p, hsa-miR-6790-3p, hsa-miR-6791-3p, hsa-miR-6792-3p, hsa-miR-6793-3p, hsa-miR-6794-3p, hsa-miR-6794-5p, hsa-miR-6795-5p,
hsa-miR-6796-3p, hsa-miR-6796-5p, hsa-miR-6797-3p, hsa-miR-6797-5p, hsa-miR-6798-5p, hsa-miR-6799-3p, hsa-miR-6799-5p, hsa-miR-6800-3p, hsa-miR-6801-3p, hsa-miR-6801-5p, hsa-miR-6802-5p, hsa-miR-6803-5p, hsa-miR-6804-5p, hsa-miR-6805-3p, hsa-miR-6805-5p, hsa-miR-6807-5p, hsa-miR-6808-5p, hsa-miR-6809-3p, hsa-miR-6809-5p, hsa-miR-6810-3p, hsa-miR-6810-5p, hsa-miR-6811-3p, hsa-miR-6811-5p, hsa-miR-6812-3p, hsa-miR-6813-3p,
hsa-miR-6813-5p, hsa-miR-6814-5p, hsa-miR-6815-5p, hsa-miR-6816-5p, hsa-miR-6817-3p, hsa-miR-6818-3p, hsa-miR-6818-5p, hsa-miR-6820-5p, hsa-miR-6821-3p, hsa-miR-6822-5p, hsa-miR-6823-5p, hsa-miR-6824-3p, hsa-miR-6825-5p, hsa-miR-6826-3p, hsa-miR-6827-5p, hsa-miR-6829-3p, hsa-miR-6829-5p, hsa-miR-6831-5p, hsa-miR-6832-3p, hsa-miR-6832-5p, hsa-miR-6833-3p, hsa-miR-6834-5p, hsa-miR-6835-3p, hsa-miR-6836-3p, hsa-miR-6836-5p,
hsa-miR-6837-3p, hsa-miR-6837-5p, hsa-miR-6838-5p, hsa-miR-6839-3p, hsa-miR-6839-5p, hsa-miR-6840-3p, hsa-miR-6842-3p, hsa-miR-6842-5p, hsa-miR-6843-3p, hsa-miR-6844, hsa-miR-6845-3p, hsa-miR-6846-5p, hsa-miR-6847-3p, hsa-miR-6847-5p, hsa-miR-6848-3p, hsa-miR-6848-5p, hsa-miR-6849-3p, hsa-miR-6851-5p, hsa-miR-6853-3p, hsa-miR-6854-5p, hsa-miR-6855-3p, hsa-miR-6856-3p, hsa-miR-6856-5p, hsa-miR-6857-3p, hsa-miR-6857-5p,
hsa-miR-6858-3p, hsa-miR-6859-5p, hsa-miR-6860, hsa-miR-6861-3p, hsa-miR-6861-5p, hsa-miR-6864-3p, hsa-miR-6865-3p, hsa-miR-6865-5p, hsa-miR-6866-3p, hsa-miR-6867-3p, hsa-miR-6867-5p, hsa-miR-6868-3p, hsa-miR-6868-5p, hsa-miR-6869-5p, hsa-miR-6870-3p, hsa-miR-6870-5p, hsa-miR-6871-3p, hsa-miR-6872-3p, hsa-miR-6873-3p, hsa-miR-6873-5p, hsa-miR-6875-3p, hsa-miR-6875-5p, hsa-miR-6876-5p, hsa-miR-6878-3p, hsa-miR-6878-5p,
hsa-miR-6879-3p, hsa-miR-6879-5p, hsa-miR-6880-5p, hsa-miR-6881-3p, hsa-miR-6882-3p, hsa-miR-6883-3p, hsa-miR-6883-5p, hsa-miR-6884-3p, hsa-miR-6884-5p, hsa-miR-6885-3p, hsa-miR-6885-5p, hsa-miR-6886-3p, hsa-miR-6887-3p, hsa-miR-6887-5p, hsa-miR-6888-3p, hsa-miR-6888-5p, hsa-miR-6889-5p, hsa-miR-6890-3p, hsa-miR-6890-5p, hsa-miR-6891-3p, hsa-miR-6891-5p, hsa-miR-6892-3p, hsa-miR-6892-5p, hsa-miR-6893-3p, hsa-miR-6893-5p,
hsa-miR-6894-3p, hsa-miR-6894-5p, hsa-miR-6895-3p, hsa-miR-7-1-3p, hsa-miR-7-2-3p, hsa-miR-7-5p, hsa-miR-708-5p, hsa-miR-7106-3p, hsa-miR-7106-5p, hsa-miR-7107-3p, hsa-miR-7107-5p, hsa-miR-7108-3p, hsa-miR-7109-5p, hsa-miR-7110-3p, hsa-miR-7111-3p, hsa-miR-7111-5p, hsa-miR-7112-5p, hsa-miR-7113-5p, hsa-miR-7114-3p, hsa-miR-7114-5p, hsa-miR-7150, hsa-miR-7151-3p, hsa-miR-7151-5p, hsa-miR-7152-5p, hsa-miR-7153-3p,
hsa-miR-7154-3p, hsa-miR-7155-3p, hsa-miR-7156-5p, hsa-miR-7157-5p, hsa-miR-7158-3p, hsa-miR-7158-5p, hsa-miR-7160-5p, hsa-miR-7161-3p, hsa-miR-7161-5p, hsa-miR-7162-3p, hsa-miR-744-3p, hsa-miR-744-5p, hsa-miR-7515, hsa-miR-759, hsa-miR-760, hsa-miR-761, hsa-miR-762, hsa-miR-764, hsa-miR-765, hsa-miR-766-3p, hsa-miR-766-5p, hsa-miR-767-3p, hsa-miR-767-5p, hsa-miR-769-3p, hsa-miR-769-5p,
hsa-miR-770-5p, hsa-miR-7703, hsa-miR-7843-5p, hsa-miR-7844-5p, hsa-miR-7845-5p, hsa-miR-7846-3p, hsa-miR-7847-3p, hsa-miR-7848-3p, hsa-miR-7850-5p, hsa-miR-7851-3p, hsa-miR-7853-5p, hsa-miR-7854-3p, hsa-miR-7855-5p, hsa-miR-7856-5p, hsa-miR-7974, hsa-miR-7976, hsa-miR-7977, hsa-miR-7978, hsa-miR-8054, hsa-miR-8055, hsa-miR-8057, hsa-miR-8060, hsa-miR-8063, hsa-miR-8064, hsa-miR-8065,
hsa-miR-8066, hsa-miR-8067, hsa-miR-8068, hsa-miR-8070, hsa-miR-8071, hsa-miR-8073, hsa-miR-8075, hsa-miR-8076, hsa-miR-8077, hsa-miR-8078, hsa-miR-8079, hsa-miR-8082, hsa-miR-8084, hsa-miR-8085, hsa-miR-8485, hsa-miR-873-3p, hsa-miR-873-5p, hsa-miR-874-3p, hsa-miR-874-5p, hsa-miR-875-3p, hsa-miR-875-5p, hsa-miR-876-3p, hsa-miR-876-5p, hsa-miR-877-3p, hsa-miR-877-5p,
hsa-miR-885-3p, hsa-miR-885-5p, hsa-miR-887-5p, hsa-miR-888-3p, hsa-miR-888-5p, hsa-miR-889-5p, hsa-miR-891a-3p, hsa-miR-891b, hsa-miR-892b, hsa-miR-892c-5p, hsa-miR-9-5p, hsa-miR-920, hsa-miR-922, hsa-miR-92a-1-5p, hsa-miR-92a-2-5p, hsa-miR-92a-3p, hsa-miR-92b-3p, hsa-miR-93-3p, hsa-miR-93-5p, hsa-miR-935, hsa-miR-936, hsa-miR-938, hsa-miR-939-3p, hsa-miR-939-5p, hsa-miR-940,
hsa-miR-941, hsa-miR-942-3p, hsa-miR-942-5p, hsa-miR-943, hsa-miR-944, hsa-miR-9500, hsa-miR-96-3p, hsa-miR-96-5p, hsa-miR-98-3p, hsa-miR-98-5p, hsa-miR-99a-5p, hsa-miR-99b-3p, hsa-miR-99b-5p

microRNA set: protein autophosphorylation (GO:0046777)
